GO term: rod photoreceptor phosphodiesterase 6 complex
Species: Mus musculus
Database: Gene Ontology annotations
Description: A heterotetrameric cGMP phosphodiesterase complex found in the disc membranes of rod photoreceptor outer segments. It consists of two catalytic subunits, PDE6A and PDE6B, and two inhibitory gamma-subunits, PDE6G. In response to activation by transducin, the complex hydrolyzes cyclic GMP, thereby mediating the light-induced closure of cGMP-gated ion channels during rod phototransduction.
Identifier: GO:7770030
Synonyms: rod PDE6 complex; rod photoreceptor PDE6 complex
Parent terms: is a membrane protein complex; part of rod photoreceptor disc membrane
Aspect: cellular component
Evidence codes: IEA electronic annotation; ISO sequence orthology

Genes annotated directly (2):
- Pde6a (phosphodiesterase 6A, cGMP-specific, rod, alpha): part of, ISO
- Pde6b (phosphodiesterase 6B, cGMP, rod receptor, beta polypeptide): part of, IEA; ISO
